negative regulation of T cell differentiation
Homo sapiens, Harmonizome dataset GO Biological Process Annotations 2025

Any process that stops, prevents, or reduces the frequency, rate or extent of T cell differentiation. (Gene Ontology, GO_0045581)

Link: http://amigo.geneontology.org/amigo/term/GO:0045581
Set type: biological process
Association: gene-biological process associations from curated gene annotations
Measurement: association by literature curation

Genes (14):
IHH, IRF1, MDK, TNFSF4, GLI3, CTLA4, IFNA2, FOXJ1, IFNL1, LAG3, IFNB1, LILRB4, BMP4, ZC3H8
